# nuclear outer membrane

Organism: Xenopus tropicalis
Source: Gene Ontology annotations
Aspect: cellular component
Evidence codes: IBA biological aspect of ancestor; IEA electronic annotation

The outer, i.e. cytoplasm-facing, lipid bilayer of the nuclear envelope; continuous with the endoplasmic reticulum of the cell and sometimes studded with ribosomes.

Genes annotated directly (3):
- syne3 (spectrin repeat containing, nuclear envelope family member 3): located in, IEA | is active in, IBA
- kash5 (KASH domain containing 5): is active in, IBA
- clmn (calmin): is active in, IBA

Genes annotated directly: located in, IEA (9):
cptp, gltpd2, itprip, nav3, sigmar1, syne1, syne2, syne4, tmem53

Identifier: GO:0005640
Synonyms: nucleus outer envelope; perinuclear membrane
Parent terms: is a nuclear membrane; is a organelle outer membrane; part of nuclear outer membrane-endoplasmic reticulum membrane network
